Organism: Caenorhabditis elegans
Source: Gene Ontology annotations
Aspect: molecular function
Evidence codes: IEA electronic annotation; ISS sequence or structural similarity

Genes annotated directly (1):
- E02H1.1 (putative dimethyladenosine transferase): enables, IEA; ISS

GO term: 18S rRNA (adenine(1779)-N(6)/adenine(1780)-N(6))-dimethyltransferase activity
Catalysis of the reaction: 4 S-adenosyl-L-methionine + adenine(1779)/adenine(1780) in 18S rRNA = 4 S-adenosyl-L-homocysteine + N(6)-dimethyladenine(1779)/N(6)-dimethyladenine(1780) in 18S rRNA.
Identifier: GO:0052909
Parent terms: is a rRNA (adenine-N6,N6-)-dimethyltransferase activity
